Organism: Bos taurus
Source: Gene Ontology annotations
Aspect: biological process
Evidence codes: IDA direct assay; IEA electronic annotation

Genes annotated directly (1):
- NT5C2 (5'-nucleotidase, cytosolic II): involved in, IDA PMID:9371705; IEA

Further genes annotated to more specific terms (3):
- GDA (guanine deaminase)
- NT5C1A (5'-nucleotidase, cytosolic IA)
- URAD (ureidoimidazoline (2-oxo-4-hydroxy-4-carboxy-5-) decarboxylase)

GO term: dGMP metabolic process
The chemical reactions and pathways involving dGMP, deoxyguanosine monophosphate (2'-deoxyguanosine 5'-phosphate).
Identifier: GO:0046054
Synonyms: dGMP metabolism
Parent terms: is a purine deoxyribonucleotide metabolic process; is a purine deoxyribonucleoside monophosphate metabolic process
Child terms with annotated genes: dGMP catabolic process (3)
